Disease: Animal Mammary Neoplasms
Species: Homo sapiens
Database: Rat Genome Database disease ontology annotations
Description: Tumors or cancer of the MAMMARY GLAND in animals (MAMMARY GLANDS, ANIMAL).
Identifier: DOID:9000403
Synonyms: animal mammary neoplasm; mammary neoplasm; mammary neoplasms
Parent terms: is a Animal Diseases; is a Breast Neoplasms
Child terms with annotated genes: Experimental Mammary Neoplasms (292)
Evidence codes: EXP inferred from experiment; ISO sequence orthology

Genes annotated directly (165):
- CNN3: EXP from CTD PMID:12376462
- G0S2: EXP from CTD PMID:16316942
- KRT5: EXP from CTD PMID:12376462
- PSMA4: EXP from CTD PMID:16316942
- NSMF (NMDA receptor synaptonuclear signaling and neuronal migration factor): EXP from CTD PMID:12376462
- GLYCAM1: EXP from CTD PMID:16316942
- FN1: EXP from CTD PMID:12376462
- CCNH: EXP from CTD PMID:12606953
- ANXA2: EXP from CTD PMID:22248470
- MIR10B: EXP from CTD PMID:24447120
- FUT2: disease progression, ISO PMID:78984
- LPL: EXP from CTD PMID:12376462
- SCARB1: EXP from CTD PMID:12376462
- MIR145: EXP from CTD PMID:24447120
- RBP4: EXP from CTD PMID:16316942
- STAT3: EXP from CTD PMID:16316942
- CORO1A: EXP from CTD PMID:21489049
- TPM3: EXP from CTD PMID:12376462
- EIF5A: EXP from CTD PMID:16316942
- MPZL1: EXP from CTD PMID:16316942
- S1PR1: EXP from CTD PMID:12376462
- PPARA: EXP from CTD PMID:11137312
- LGALS7: EXP from CTD PMID:16316942
- YWHAZ: EXP from CTD PMID:12376462
- HRAS: EXP from CTD PMID:8185828
- CCND1: EXP from CTD PMID:12376462
- H3-3B: ISO from CTD PMID:16316942
- RCN1: EXP from CTD PMID:16316942
- DUSP6: EXP from CTD PMID:16316942
- FABP4: EXP from CTD PMID:16316942
- CDH1: EXP from CTD PMID:16316942
- PGAM1: EXP from CTD PMID:16316942
- EPHX1: EXP from CTD PMID:12376462
- GATM: EXP from CTD PMID:16316942
- IGF2: ISO PMID:18421211
- TMEM37: EXP from CTD PMID:21489049
- ERBB2: EXP from CTD PMID:38892447
- SOX9: EXP from CTD PMID:16316942
- RPL3: EXP from CTD PMID:16316942
- LIN7A: EXP from CTD PMID:12376462
- WNT1: ISO PMID:10918574
- UCP2: EXP from CTD PMID:16316942
- MRC2: EXP from CTD PMID:16316942
- NOTCH4: ISO PMID:8030284
- PKM (pyruvate kinase M1/2): EXP from CTD PMID:16316942
- PTN: EXP from CTD PMID:16316942
- PTBP1: EXP from CTD PMID:12376462
- INS-IGF2: ISO from CTD PMID:21558470
- RASA1: EXP from CTD PMID:12606953
- SOD1: ISO PMID:17157473
- GATA3: EXP from CTD PMID:16316942
- KNG1: EXP from CTD PMID:22248470
- CCR3: ISO PMID:19787232
- CDC42: EXP from CTD PMID:16316942
- MMP9 (matrix metallopeptidase 9): treatment, ISO PMID:23714264
- INSIG1: EXP from CTD PMID:12376462
- MIR199A2: EXP from CTD PMID:24447120
- CDK4: EXP from CTD PMID:12376462
- SRSF2: EXP from CTD PMID:16316942
- ATP5IF1: EXP from CTD PMID:12376462
- CDKN1A (cyclin dependent kinase inhibitor 1A): onset, ISO PMID:11103935
- UBE2I: EXP from CTD PMID:16316942
- MIR100: EXP from CTD PMID:24447120
- DES: EXP from CTD PMID:12376462
- PHB1: EXP from CTD PMID:12376462
- XDH: EXP from CTD PMID:12376462
- PDGFA (platelet derived growth factor subunit A): EXP from CTD PMID:12376462
- S100A6: EXP from CTD PMID:16316942
- COL5A1: EXP from CTD PMID:12376462
- ALCAM: EXP from CTD PMID:16316942
- RB1: EXP from CTD PMID:14522882; ISO PMID:21364977
- PSME1: EXP from CTD PMID:16316942
- ID3: EXP from CTD PMID:12376462
- SGK1: EXP from CTD PMID:16316942
- PADI4: EXP from CTD PMID:12376462
- PRDX2: EXP from CTD PMID:16316942
- GSS: EXP from CTD PMID:12376462
- ADCY5: EXP from CTD PMID:12376462
- SNCG: EXP from CTD PMID:16316942
- HNRNPA1: EXP from CTD PMID:16316942
- MIR205: EXP from CTD PMID:24447120
- BASP1: EXP from CTD PMID:12376462
- CSN2: EXP from CTD PMID:16316942
- MIF: EXP from CTD PMID:12376462
- KRT71: EXP from CTD PMID:16316942
- COMT: EXP from CTD PMID:18424824; ISO PMID:6337293
- PEBP1: EXP from CTD PMID:12376462
- S100A8: EXP from CTD PMID:22248470
- SNRPD3: EXP from CTD PMID:16316942
- ACTG1: EXP from CTD PMID:16316942
- WNT3: ISO PMID:10918574
- PIK3R1: EXP from CTD PMID:12606953
- EZR: EXP from CTD PMID:12376462
- ANXA4: EXP from CTD PMID:16316942
- PRL: EXP from CTD PMID:16316942
- TSC22D1: EXP from CTD PMID:16316942
- TRPS1: EXP from CTD PMID:16316942
- PGR: EXP from CTD PMID:15637090
- GNAI2: EXP from CTD PMID:16316942
- PTGER1: EXP from CTD PMID:11751431
- RPL6: EXP from CTD PMID:12376462
- SELENOP: EXP from CTD PMID:12376462
- MDH2: EXP from CTD PMID:12376462
- FGF2: ISO PMID:22407271
- EGFR: EXP from CTD PMID:8603490
- TF: EXP from CTD PMID:16316942
- ACTN4: EXP from CTD PMID:12376462
- SPINT2: EXP from CTD PMID:16316942
- STMN1: EXP from CTD PMID:12376462
- NTRK3: ameliorates, ISO PMID:20802235
- ACTB: EXP from CTD PMID:16316942
- CD40: treatment, ISO PMID:15922965
- DBI: EXP from CTD PMID:12376462
- STAT5A: EXP from CTD PMID:12376462
- SCD: EXP from CTD PMID:12376462
- SLC12A2: EXP from CTD PMID:12376462
- MIR10A: EXP from CTD PMID:24447120
- RASSF1: EXP from CTD PMID:20008439
- GDA: EXP from CTD PMID:12376462
- FURIN: EXP from CTD PMID:12376462
- PRLR: EXP from CTD PMID:16316942
- TKT: EXP from CTD PMID:12376462
- RPS14: EXP from CTD PMID:16316942
- TLE4: EXP from CTD PMID:12376462
- AQP1: EXP from CTD PMID:12376462
- ACSL1: EXP from CTD PMID:16316942
- ID4: EXP from CTD PMID:14633621
- BRCA1: EXP from CTD PMID:12203372
- MGP: EXP from CTD PMID:12376462
- KITLG (KIT ligand): EXP from CTD PMID:16316942
- AREG (amphiregulin): ISO PMID:18421211
- WNT6: ISO PMID:18649356
- EFEMP1: EXP from CTD PMID:12376462
- TGFA: EXP from CTD PMID:8603490
- TP53I3: EXP from CTD PMID:21489049
- HBA1: EXP from CTD PMID:12376462
- RELB: ISO PMID:12897145
- VAMP8: EXP from CTD PMID:16316942
- ESR2: EXP from CTD PMID:15637090
- LSR: EXP from CTD PMID:12376462
- ANXA1: EXP from CTD PMID:12376462
- MAP2K6: ISO PMID:17016428
- F11R (F11 receptor): ISO PMID:21695058
- KDR: ISO PMID:19888452
- RAN: EXP from CTD PMID:12376462
- RASGRF2: EXP from CTD PMID:12606953
- TUBB2B: EXP from CTD PMID:12376462
- MT-CO1: EXP from CTD PMID:12376462
- THRSP: EXP from CTD PMID:16316942
- APC: EXP from CTD PMID:9111214
- ESR1 (estrogen receptor 1): EXP from CTD PMID:15637090
- PLK2: EXP from CTD PMID:12376462
- EPCAM: EXP from CTD PMID:16316942
- SLC25A10 (solute carrier family 25 member 10): EXP from CTD PMID:12376462
- IL6ST: EXP from CTD PMID:12606953
- REL: ISO PMID:12897145
- EEF1A1: EXP from CTD PMID:12376462
- GGT1: EXP from CTD PMID:12376462
- CSN3: EXP from CTD PMID:16316942
- NDN (necdin, MAGE family member): EXP from CTD PMID:21489049
- CAPZB: EXP from CTD PMID:16316942
- CASK: EXP from CTD PMID:12376462
- RBP1: EXP from CTD PMID:12376462
- CDS1: EXP from CTD PMID:16316942
- ENO1: EXP from CTD PMID:12376462

Further genes annotated to more specific terms (152):
ABCB1, ABCG2, ADIPOQ, AFP, AGT, AGTR1, AGTR2, AKT1, AKT2, ALOX5AP, ANTXR1, APAF1, APOE, AR, ARHGAP5, AURKA, BAD, BAK1, BARD1, BAX, BCL2, BCL2L1, BGN, BST2, CA9,
CAD, CASP1, CASP3, CASP7, CASP8, CASP9, CAV1, CCNA2, CCNB1, CCND3, CCNE1, CCR5, CD274, CD44, CDC25A, CDH13, CDK2, CDK6, CDKL2, CDKN1B, CDKN2A, CLU, COL18A1, CSF1, CSNK2A1,
CTNNB1, DDR1, DIO1, DNMT3B, DUSP1, EPO, EPOR, ERBB3, ERBB4, FAS, FBXO10, FGF10, FGF7, FGF8, FLT3, FRMPD1, GH1, GSK3B, GSN, H19, H2AX, HIF1A, HMOX1, HNRNPAB, HP,
ID1, IGF1, IL10, IL18BP, IL1RN, ILK, ITGB3, KIT, KRT7, LEP, LHCGR, LNPEP, MAP2K3, MAP2K7, MAPK1, MAPK3, MIR155, MMP1, MMP13, MMP15, MMP2, MMP3, MMP7, MTOR, MUC1,
MYC, NCOA1, NFE2L2, NUDT1, OXT, PAK4, PARP1, PCNA, PCP4, PIN1, PLAU, PTEN, PTGS2, PTK2, PTPRB, RELA, RNPEP, RUNX1, RXRA, SETD2, SHC1, SNX9, SOCS1, SOCS3, SOD2,
SPP1, STAT1, STAT6, STC2, TDG, TERC, TFF1, TGFB1, TGFBR1, TGFBR2, THBS1, TNF, TNFRSF10A, TNFRSF10B, TNFSF10, TP53, TXNIP, TYMS, VDR, VEGFA, WNT2, WNT3A, WNT5B, WNT7A, WNT7B,
XIAP, XRCC3
